Gene list: PMC7299312-pgen.1008601.s013.xlsx-Endo I UP All treatments-Unnamed 7
Species: Homo sapiens
Database: Enrichr library Rummagene signatures
Study: PMC7299312
Set type: gene sets mined from supplementary tables of open-access papers
Resource: https://rummagene.com/

Labelled up (41):
- LHFPL6 (LHFPL tetraspan subfamily member 6)
- PPP1CB (protein phosphatase 1 catalytic subunit beta)
- ANTXR2 (ANTXR cell adhesion molecule 2)
- ADAMTS1 (ADAM metallopeptidase with thrombospondin type 1 motif 1)
- LPAR1 (lysophosphatidic acid receptor 1)
- SH3PXD2B (SH3 and PX domains 2B)
- CADPS2 (calcium dependent secretion activator 2)
- SRPX (sushi repeat containing protein X-linked)
- ADRA2C (adrenoceptor alpha 2C)
- ENDOD1 (endonuclease domain containing 1)
- ABLIM3 (actin binding LIM protein family member 3)
- PRUNE2 (prune homolog 2 with BCH domain)
- ELMO1 (engulfment and cell motility 1)
- HAND2 (heart and neural crest derivatives expressed 2)
- DPT (dermatopontin)
- ETS2 (ETS proto-oncogene 2, transcription factor)
- MITF (melanocyte inducing transcription factor)
- INSR (insulin receptor)
- FOXO1 (forkhead box O1)
- BTBD3 (BTB domain containing 3)
- AHNAK2 (AHNAK nucleoprotein 2)
- LY75 (lymphocyte antigen 75)
- TXNIP (thioredoxin interacting protein)
- PEMT (phosphatidylethanolamine N-methyltransferase)
- PCBP3 (poly(rC) binding protein 3)
- MOB3B (MOB kinase activator 3B)
- DIAPH2 (diaphanous related formin 2)
- LAMA3 (laminin subunit alpha 3)
- ABHD5 (abhydrolase domain containing 5, lysophosphatidic acid acyltransferase)
- RETREG1 (reticulophagy regulator 1)
- SLC12A2 (solute carrier family 12 member 2)
- GLUL (glutamate-ammonia ligase)
- CXCR4 (C-X-C motif chemokine receptor 4)
- AVPR1A (arginine vasopressin receptor 1A)
- LY75-CD302 (LY75-CD302 readthrough)
- ZBTB16 (zinc finger and BTB domain containing 16)
- ARHGAP20 (Rho GTPase activating protein 20)
- SESTD1 (SEC14 and spectrin domain containing 1)
- TMEM37 (transmembrane protein 37)
- SPTSSA (serine palmitoyltransferase small subunit A)
- NID1 (nidogen 1)
